Organism: Drosophila melanogaster
Source: Gene Ontology annotations
Aspect: biological process
Evidence codes: IC inferred by curator; IDA direct assay; IEA electronic annotation; ISS sequence or structural similarity

Genes annotated directly (3):
- CG6607 (uncharacterized protein): involved in, IC PMID:25453831
- Rab11 (Rab11): involved in, IDA PMID:22778279
- Rab3GAP1 (RAB3 GTPase activating protein subunit 1): involved in, ISS (occurs in brain)

Genes annotated directly: involved in, ISS (26):
- Rab1 (Rab1)
- RabX2 (RabX2)
- Rab27 (Rab27)
- Rab10 (Rab10)
- Rab26 (Rab26)
- Rab32 (Rab32)
- Rab9E (Rab at 9E)
- Rab19 (Rab19)
- Rab18 (Rab18)
- RabX1 (RabX1)
- Rab40 (Rab40)
- Rab9D (Rab at 9D)
- Rab6 (Rab6)
- RabX4 (RabX4)
- Rab3 (Rab3)
- RabX5 (RabX5)
- Rab14 (Rab14)
- Rab8 (Rab8)
- Rab2 (Rab2)
- Rab9Fa (Rab at 9Fa)
- Rab7 (Rab7)
- RabX6 (RabX6)
- Rab9Fb (Rab at 9Fb)
- Rab23 (Rab23)
- Rab5 (Rab5)
- Rab9Db (Rab at 9Db)

Genes annotated directly: involved in, IEA; ISS (6):
Rab21 Rab4 Rab35 Rab39 Rab30 Rab9

GO term: Rab protein signal transduction
An intracellular signaling cassette in which a small monomeric GTPase of the Rab subfamily relays a signal.
Identifier: GO:0032482
Parent terms: is a small GTPase-mediated signal transduction
